# STX5

Organism: Homo sapiens
Source: Harmonizome dataset Pathway Commons Protein-Protein Interactions
Set type: interacting protein
Association: protein-protein associations from low-throughput or high-throughput protein-protein interaction data
Measurement: association by data aggregation

syntaxin 5. This gene encodes a member of the syntaxin or t-SNARE (target-SNAP receptor) family. These proteins are found on cell membranes and serve as the targets for v-SNAREs (vesicle-SNAP receptors), permitting specific synaptic vesicle docking and fusion. The encoded protein regulates endoplasmic reticulum to Golgi transport and plays a critical role in autophagy. Autoantibodies targeting the encoded protein may be a diagnostic marker for endometriosis. Alternatively spliced transcript variants encoding multiple isoforms have been observed for this gene. [provided by RefSeq, Sep 2011] (NCBI Entrez Gene Database, 6811)

Genes (705):
RAB6A, HAP1, PLEKHA1, NUDC, SMC4, CSNK2A2, ERBB3, VPS28, NSMCE3, GM2A, STX7, STAT6, NRAS, BLOC1S1, FLNB, DYNC1I2, HOOK2, CDK11A, RAC1, COPB1, RAB1B, SNX13, VASP, CLTC, IRF9,
RAB11B, STXBP3, RABL2A, EXOC2, PLEKHG3, EGFR, VPS29, CDK1, EPB41L5, ZWINT, MYO6, CHMP6, ADRM1, DOCK5, MTOR, TRAPPC5, VPS16, GNAI2, GNAI1, VAMP3, GOLT1B, STAT3, STAT5B, GNB1, RAP1GDS1,
RANGAP1, GNA11, CIB1, CALR, WDFY3, SNAP23, RALB, PRKDC, EHD1, STAM, ARHGAP8, ATP6V1E1, GLYR1, USP8, CDC42BPG, ARL8A, TSC1, ARHGEF1, VPS26A, LRIF1, DGKQ, CTNNB1, ECSIT, SYNE2, ARL5A,
PLEC, ABI1, RAB5A, COPE, ANKFY1, NSF, EPS8L2, PMF1, NAAA, TSG101, VCPIP1, LNX1, ARHGAP35, CNN2, HAX1, WDFY1, RAB3GAP1, RHEB, MOB1B, LRP10, CCDC50, LAMTOR3, SNX12, YKT6, SPECC1L,
RACK1, DNMBP, VPS4B, CPLX1, CACYBP, CSNK1A1, CLPB, ANXA7, CHP1, GTPBP1, ACOT11, ATG5, CHMP1A, ILKAP, BCAP29, ARL15, ANAPC7, ANXA2, FGD3, CAB39, ULK3, CLTA, SCAMP4, IQGAP3, HLA-B,
HIP1, VIPAS39, WASHC4, AP3D1, EXOC4, TMED10, ARHGAP17, WASHC5, BAZ1A, ANXA4, KIF4A, KLC2, GPRC5A, DOCK6, COG4, TBC1D1, URGCP, GDI2, HLA-C, PSAP, RAB5B, RAB19, SEPTIN8, PRKAB1, OSBPL8,
KIF2A, RAB10, SEPTIN9, TEC, SH3GLB1, OSBPL11, STEAP3, COPS6, CASK, PHB1, YIF1A, CUX1, SH3BP1, BCAP31, GAPVD1, DGKK, CTNND1, FLOT1, USE1, TAGLN2, ATP6V0D1, PPM1A, AP1S1, SEC61G, MAPKAPK2,
CFL1, NF1, MAP2K2, AP2M1, TMED9, EPS8L3, EIF2B5, RAB9A, PITPNA, VAMP7, LEMD3, PITPNB, SWAP70, SLC25A33, STAT1, LIN7C, KIF11, STAMBPL1, SCYL1, ARL6IP1, SEC22B, ITPK1, FIG4, RAB5C, PPP1R7,
RIF1, VTI1B, CSNK1D, MYO7B, GADD45GIP1, NAPA, NIBAN2, TRRAP, SH2D3A, GET3, VPS33A, HOOK1, BAIAP2, MCM2, TBC1D10B, ANXA6, GRTP1, RABEP1, XPOT, HAUS3, VAV2, DUSP3, SNX4, SCP2, PDCD6,
XPO7, AP3B1, GBF1, ERGIC3, CHMP2A, SFT2D2, SCAMP3, AIDA, DNM2, CLN5, RRAS2, PLEKHA7, ARL2, PPP2CA, DIDO1, EIF2D, DYNC1H1, STX16, ARAP1, TUBGCP2, GNAQ, COMMD3, DIAPH1, SNX8, MAPKAPK3,
CHD3, SNX3, PTPN6, ATP6V1H, VPS51, BET1, EXPH5, RAP1A, CDIPT, STAG1, SFT2D3, RAB33B, DST, MAP2K3, AGK, CHMP1B, COG5, USO1, DYNLRB1, STX4, CDK4, RASL11A, RAB7A, CDC42, GOSR2,
SLC30A9, TRAPPC4, VPS36, NKIRAS2, TTC19, LRBA, ARFGEF2, VTA1, SNX6, MAPK8IP3, SNAPIN, RAB14, ATG7, CKAP5, RSU1, TBC1D17, CLCN7, PTK2, EXOC3, MAPK3, ANXA3, UBC, NSFL1C, NRBP1, LGMN,
MYOF, RSF1, ARF4, VPS39, RIC8A, APPL2, SIGMAR1, CHD4, DOCK1, PTK2B, NEDD1, ARAF, ARCN1, VCP, OSBPL3, RIN1, CALM1, APLP1, TAOK1, DNM1L, TRAPPC3, MYH9, RTN3, PDCD6IP, LGR5,
RAB18, PPP1CB, GOSR1, CANX, DOP1B, XPO4, GOPC, BCCIP, VPS11, COPZ1, FLII, VPS33B, RHOT2, PRAF2, STAT5A, ATG3, OSBP, GAA, SNAP29, DCTN3, RAB43, VPS18, STARD7, EPHA2, RAB13,
ATP6V1C1, FNBP1L, PLS1, STK39, EIF2B3, NEK6, PPP1CA, ARFGEF1, SCAMP1, CENPV, SNX2, PHLDA2, CPNE3, TGFBRAP1, RBX1, NCAPG, MAD2L1, GOLIM4, TJP2, VAPB, RHOF, SNAP25, STX18, SCAMP2, PDCD4,
CDC5L, VPS25, PIK3C2B, PLA2G4B, GALC, COG3, PPT1, MVB12A, ARHGAP18, RPS6KA5, TBC1D9B, RPS6KA3, SEC22A, RACGAP1, PPP2R2A, KLC1, FGD4, ABR, KIF20B, TAOK3, RPS6KA1, UHRF1, DYNC1LI2, VTI1A, SCFD2,
RHOT1, GOLPH3L, STARD5, MOSPD2, ARFRP1, RHOA, AP2B1, CHEK1, IPCEF1, SACM1L, AHNAK, SPC25, SYK, MAPRE1, RAB17, ACAP2, GOLGA7, ROCK1, TAP2, SH3GL2, BLOC1S2, PLEKHA2, SNF8, SAR1A, ARF1,
ANXA9, KHDRBS1, FMO1, REPS1, SEPTIN14, TMED1, ANXA11, SNX17, ATP6V0C, USH1C, TFRC, KIF1A, STX3, RAB1A, NEU1, HIP1R, CHMP5, PPP4R3A, WASF2, RAB25, SELENBP1, SHD, TBC1D4, WASH2P, MAPK8,
RAB35, DCTN2, AP1G1, RANBP17, USP9X, GBA1, EIF2B4, ERBIN, ERLIN1, TP53, EIF2B1, SEPTIN2, VPS37B, STXBP2, HGS, EPHB2, TNK1, SASH3, SNX5, GIGYF2, SNX9, PPP5C, AP3M1, RAB21, LSG1,
PLEKHA5, PDS5B, ANKRD11, PRKAA1, PGAM5, OSBPL10, EXOC7, ZW10, STK38, EXOC8, ARHGEF26, BLOC1S4, MON2, SKP1, SCFD1, VPS45, GOLPH3, LAMP1, ARHGEF10L, EXOC1, SCARB2, WASL, KLC4, PITPNM1, MVP,
OXSR1, NAGLU, TAP1, SMAD2, ARF6, PCTP, ATP6V1G1, WLS, STX12, RALA, SNX7, LAMP2, TOM1, PSEN1, ILK, VPS4A, LANCL1, AKT1S1, SHB, TELO2, TXLNA, SEPTIN7, TRIM24, STARD10, PICK1,
HAUS1, ANXA5, BAG6, PRKAG1, PPP2R1B, GRIPAP1, NF2, TJP1, MAPK13, IQGAP1, RAN, STX17, LMO7, VAC14, PRKCD, UCHL3, RABAC1, PPM1B, EXOC5, LRCH4, STOML2, MAPK14, SMC1A, PIN1, PACSIN2,
HTT, SNX1, JAK1, TRIM28, ACTN4, MAPK1, BLOC1S6, NAPG, GNAS, RMND1, FERMT1, RRAS, SEPTIN10, SPTBN1, NUP50, EIF2B2, CCND1, SNX27, RAB3GAP2, CDC42BPB, AP3S1, PRKAR2A, CDC23, DTNBP1, CDK5,
SEL1L, TLN2, CDC42SE2, BLOC1S5, SNX14, CISD2, RPS6KA4, RAP2B, FRMPD3, TP53BP2, PIK3R4, AP1M2, PDZD8, RHOG, DYNLL1, RAB8A, GNAI3, PKN2, IQGAP2, PTPN1, AP2A2, PLEKHH1, BNIP1, ANXA1, IST1,
TTI1, SNTB2, RABL6, CADPS2, KNTC1, SMC2, PHB2, CLASP2, KIFC1, PIK3R1, SEC61A1, RB1, ZWILCH, BET1L, ADAM10, PLEK2, SEC31A, MARK2, PDS5A, UNC93B1, BIN1, ATP6V1D, ZFYVE1, TXLNG, ARL1,
CPNE1, EHD4, GRB2, ARAP3, CNPY3, EPS8, VAPA, RAB2A, VRK1, ACSF2, COPG1, PLA2G4A, MAPK7, MAP1S, ATP6V1C2, PCYOX1, ATR, VPS52, ERGIC1, ELMO3, VAMP8, TPX2, GSK3B, SYNJ2BP, RAPGEF4,
SNPH, ARHGAP1, ARHGEF2, KIF5B, LYN, PLEKHF2, RABL3, HCFC1, EXOC6, PLIN3, HSPA1B, PHLDA3, RINT1, SMAD4, ATP6V1A, RAB20, TM9SF1, ATM, NCSTN, ERGIC2, SDF4, RANBP1, PTP4A1, IMMT, ASPSCR1,
EPB41L2, RUFY1, SMC3, RIMS1, AP2A1, TBC1D15, PPP1R9B, DYNC1LI1, TLN1, ZFPL1, ASAH1, ARL8B, MAP2K4, PTPN9, SEC61B, SNX15, WASHC2A, SGK3, SEC23A, SEPTIN11, SH3GLB2, CTSA, RAB23, COPB2, BAZ1B,
NEK9, ATP6V1B2, VPS35, ERLIN2, TNFAIP8

Link: http://www.ncbi.nlm.nih.gov/gene/6811
